GO term: U7 snRNA binding
Species: Mus musculus
Database: Gene Ontology annotations
Description: Binding to a U7 small nuclear RNA (U7 snRNA).
Identifier: GO:0071209
Parent terms: is a snRNA binding
Aspect: molecular function
Evidence codes: IBA biological aspect of ancestor; IEA electronic annotation; ISO sequence orthology; ISS sequence or structural similarity

Genes annotated directly (3):
- Lsm11 (U7 snRNP-specific Sm-like protein LSM11): enables, IEA; ISS; IBA; ISO
- Lsm10 (U7 snRNP-specific Sm-like protein LSM10): enables, IBA; IEA; ISO
- Snrpd3 (small nuclear ribonucleoprotein D3): enables, IEA; ISO
